DMBX1 (Homo sapiens): relations recorded in curated interaction databases

DMBX1 interacts with NUMA1 (IntAct/BioGRID) [PMID 30021884]; OTX2 (HPRD) [PMID 15890343]; UBC (BioGRID) [PMID 23314748].